Relations of Homo sapiens CDV3 in MSigDB transcription factor motif sets, through Pathway Commons

CDV3 has its expression controlled by NRF1; PCBP1; SP1; SPI1.